Cell type: Erythroblast, Blood
Species: Homo sapiens
Database: CellMarker 2.0
Cell Ontology: CL:0000765
Papers: Rare cell isolation using antibodies covalently linked to slides: application to fetal cells in maternal blood. Prenatal diagnosis 2003 (PMID 14634974)
Tissue: Blood
Condition: normal

Marker genes (1):
- TFRC (transferrin receptor): reported as CD71; experiment (PMID 14634974)
